Organism: Saccharomyces cerevisiae S288C
Source: Saccharomyces Genome Database phenotype annotations

Genes whose perturbation gives this phenotype (10):
- AGP2 (Agp2p): null, classical genetics PMID:21347278
- BEM1 (phosphatidylinositol-3-phosphate-binding protein BEM1): null, classical genetics PMID:21347278
- CCS1 (copper chaperone CCS1): null, classical genetics PMID:21347278
- PFK1 (6-phosphofructokinase subunit alpha): null, classical genetics PMID:21347278
- SNF6 (Snf6p): null, classical genetics PMID:21347278
- SPO14 (phospholipase D): null, classical genetics PMID:21347278
- SRF1 (phospholipase D regulator): null, classical genetics PMID:21347278
- TAF14 (TATA-binding protein-associated factor TAF14): null, classical genetics PMID:21347278
- UME6 (DNA-binding transcriptional regulator UME6): null, classical genetics PMID:21347278
- YBL094C: null, classical genetics PMID:21347278

Phenotype: resistance to chemicals: decreased (2-O-acetyl-1-O-hexadecyl-sn-glycero-3-phosphocholine)
Parent terms: is a resistance to chemicals: decreased
